ZNF2 (Homo sapiens): relations recorded in curated interaction databases

ZNF2 interacts with AATF (IntAct/BioGRID) [PMID 28514442]; APOBEC3D (BioGRID) [PMID 33961781]; APP (BioGRID) [PMID 21244100, 21832049]; BMS1 (IntAct/BioGRID) [PMID 28514442]; BRIX1 (IntAct/BioGRID) [PMID 28514442, 33961781]; BUD13 (IntAct/BioGRID) [PMID 28514442, 33961781]; CCDC137 (IntAct/BioGRID) [PMID 28514442]; CCND3 (BioGRID) [PMID 26186194]; CDK12 (IntAct/BioGRID) [PMID 28514442]; CDK13 (IntAct/BioGRID) [PMID 28514442]; CEBPZ (IntAct/BioGRID) [PMID 28514442]; CENPU (IntAct/BioGRID) [PMID 28514442, 33961781]; CTCF (IntAct/BioGRID) [PMID 28514442]; DDX10 (IntAct/BioGRID) [PMID 28514442, 33961781]; DDX24 (IntAct/BioGRID) [PMID 28514442]; DDX31 (IntAct/BioGRID) [PMID 28514442]; DDX54 (IntAct/BioGRID) [PMID 28514442, 33961781]; DHX30 (IntAct/BioGRID) [PMID 28514442]; DKC1 (IntAct/BioGRID) [PMID 28514442]; DNTTIP2 (IntAct/BioGRID) [PMID 28514442]; DVL3 (IntAct/BioGRID) [PMID 32296183]; GLYR1 (IntAct/BioGRID) [PMID 28514442, 33961781]; GNL2 (IntAct/BioGRID) [PMID 28514442, 33961781]; GTPBP4 (IntAct/BioGRID) [PMID 28514442]; H2AC11 (BioGRID) [PMID 33961781].
ZNF2 interacts with H2AC13 (BioGRID) [PMID 33961781]; H2AC15 (BioGRID) [PMID 33961781]; H2AC16 (BioGRID) [PMID 33961781]; H2AC17 (BioGRID) [PMID 33961781]; HERC5 (IntAct/BioGRID) [PMID 28514442]; HTT (IntAct) [PMID 32814053]; IMP4 (IntAct/BioGRID) [PMID 28514442, 33961781]; KIF14 (BioGRID) [PMID 31586073]; KRTAP10-7 (IntAct/BioGRID) [PMID 25416956]; KY (BIND) [PMID 15385448]; MAK16 (IntAct/BioGRID) [PMID 28514442, 33961781]; MPHOSPH10 (IntAct/BioGRID) [PMID 28514442, 33961781]; MRPL52 (IntAct/BioGRID) [PMID 28514442, 33961781]; MRPS35 (IntAct/BioGRID) [PMID 28514442, 33961781]; MRPS7 (IntAct/BioGRID) [PMID 28514442, 33961781]; MRPS9 (IntAct/BioGRID) [PMID 28514442, 33961781]; NOC3L (IntAct/BioGRID) [PMID 28514442, 33961781]; NOP56 (IntAct/BioGRID) [PMID 28514442]; NSD2 (IntAct/BioGRID) [PMID 28514442, 33961781]; PAK1IP1 (IntAct/BioGRID) [PMID 28514442]; PPAN (IntAct/BioGRID) [PMID 28514442]; PRDM15 (IntAct/BioGRID) [PMID 28514442, 33961781]; PRMT5 (IntAct/BioGRID) [PMID 23455924]; PRP4K (IntAct/BioGRID) [PMID 28514442, 33961781]; PTCD3 (IntAct/BioGRID) [PMID 28514442].
ZNF2 interacts with PUM3 (IntAct/BioGRID) [PMID 28514442, 33961781]; RBM19 (IntAct/BioGRID) [PMID 28514442, 33961781]; RBM28 (IntAct/BioGRID) [PMID 28514442, 33961781]; RBM34 (IntAct/BioGRID) [PMID 28514442, 33961781]; REXO4 (IntAct/BioGRID) [PMID 28514442]; RPF2 (IntAct/BioGRID) [PMID 28514442, 33961781]; RPL17 (IntAct/BioGRID) [PMID 28514442, 33961781]; RPL3 (IntAct/BioGRID) [PMID 28514442]; RPL37A (IntAct/BioGRID) [PMID 28514442, 33961781]; RPL7A (IntAct/BioGRID) [PMID 28514442]; RPS3A (IntAct/BioGRID) [PMID 28514442]; RRP8 (IntAct/BioGRID) [PMID 28514442, 33961781]; RRS1 (IntAct/BioGRID) [PMID 28514442, 33961781]; SPANXN2 (IntAct/BioGRID) [PMID 32296183]; SPOUT1 (IntAct/BioGRID) [PMID 28514442]; STAU2 (IntAct/BioGRID) [PMID 28514442]; TAF1B (IntAct/BioGRID) [PMID 28514442, 33961781]; TAF1D (IntAct/BioGRID) [PMID 28514442, 33961781]; TENT4B (IntAct/BioGRID) [PMID 28514442, 33961781]; TRIM28 (BioGRID) [PMID 8986806, 33961781]; TRIM41 (IntAct/BioGRID) [PMID 32296183]; TSGA10 (IntAct/BioGRID) [PMID 25416956]; UTP3 (IntAct/BioGRID) [PMID 28514442]; ZC3HAV1 (IntAct/BioGRID) [PMID 28514442, 33961781]; ZCCHC9 (IntAct/BioGRID) [PMID 28514442].
ZNF2 interacts with ZFP62 (IntAct/BioGRID) [PMID 28514442, 33961781]; ZNF121 (IntAct/BioGRID) [PMID 28514442, 33961781]; ZNF184 (IntAct/BioGRID) [PMID 28514442, 33961781]; ZNF189 (IntAct/BioGRID) [PMID 28514442, 33961781]; ZNF22 (IntAct/BioGRID) [PMID 28514442, 33961781]; ZNF770 (IntAct/BioGRID) [PMID 28514442, 33961781]; ZNF771 (IntAct/BioGRID) [PMID 28514442, 33961781]; ZNF800 (IntAct/BioGRID) [PMID 28514442, 33961781]; ZSCAN25 (IntAct/BioGRID) [PMID 28514442, 33961781].